Transcription factor: GATA4 (GATA binding protein 4) (part 4 of 6)
Species: Homo sapiens
Database: UniBind robust binding sites
Method: ChIP-seq peaks with a well-placed motif match, within 1000 bases of a transcription start site; from most of the collection's experiments

Genes with a site, most supported first, continued:
MAP3K8, AL590068.1, LYZL2, ZEB1-AS1, ENSG00000237797, ENSG00000289412, ENSG00000217094, EPC1, NRP1, AL353600.1, ENSG00000226412, PARD3, CUL2, MIR3611, AL392046.1, GJD4, MIR4683, ENSG00000287528, RPL7P37, MTND1P18, CCNYL2, ZNF37BP, BMS1, SNORD3J, ZNF485,
CAP1P2, ENSG00000223910, ENSG00000226808, LINC02658, RPS19P7, CEP164P1, MIR3156-1, ENSG00000289092, MAPK8, ENSG00000231906, ERCC6, HMGB1P50, C10orf53, ASAH2, AL117341.1, ENSG00000231345, PRKG1, AC069079.1, CSTF2T, LOC105378305, PCDH15, ENSG00000232115, RN7SKP196, FAM13C, RNU2-72P,
ENSG00000233643, ENSG00000289834, NRBF2, TATDN1P1, ENSG00000224412, REEP3, RNU6-1250P, DNAJC12, SIRT1, RN7SL220P, SRGN, TSPAN15, RPL5P26, TYSND1, NODAL, PALD1, ENSG00000231366, LOC105378353, ENSG00000289592, DDIT4-AS1, DNAJB12, AC091769.2, MICU1, ENSG00000231471, MIR4676,
NUDT13, ECD, FAM149B1, DNAJC9, DNAJC9-AS1, RNU6-833P, CFAP70, SYNPO2L-AS1, POFUT4, ENSG00000279689, NDST2, VCL, ZNF503, ZNF503-AS2, LRMDA, AC010997.2, ENSG00000225652, ENSG00000277981, AL731555.1, AL356753.1, ZMIZ1-AS1, PPIF, ENSG00000214584, PLAC9, DYDC2,
PRXL2A, RNU6-129P, TNPO1P1, GRID1-AS2, RNU6-780P, RNU1-19P, NUTM2A-AS1, LINC00863, AL138767.1, PTEN, ENSG00000289952, ENSG00000237205, MIR4679-2, MIR4679-1, IFIT2, LOC124902477, PANK1, PANK1-AS1, KIF20B, AL157400.3, AL391704.1, RPP30, PCGF5, HECTD2-AS1, TNKS2,
BTAF1, KIF11, HHEX, EXOC6, MYOF, CEP55, FRA10AC1, AL157396.1, ENSG00000280485, RAB11AP1, HELLS, ENSG00000276490, PDLIM1, SORBS1, ALDH18A1, CC2D2B, ENTPD1-AS1, NPM1P25, AL136181.1, TM9SF3, MIR607, AL355490.2, ZDHHC16, EXOSC1, HPSE2,
ENTPD7, AL133353.1, COX15, CUTC, ENSG00000285932, ABCC2, SCD, KAZALD1-DT, LINC03191, RNU2-43P, OGA, KCNIP2-AS1, ENSG00000224302, GBF1, PSD, FBXL15, SLC68A1, ACTR1A, SUFU, PDCD11, ATP5MK, ITPRIP, ENSG00000215002, XPNPEP1, SNRPGP12,
AL360182.2, ENSG00000288938, GUCY2GP, ENSG00000234017, TCF7L2, HABP2, NRAP, CASP7, MIR4483, LOC124900297, AL592546.3, UBE2V1P5, TAF9BP2, GFRA1, LOC107984273, PNLIPRP1, LINC02944, CACUL1, ENSG00000289126, ENSG00000228485, RN7SL749P, ENSG00000234569, WDR11, WDR11-DT, AC010998.2,
ENSG00000227307, RN7SKP167, RPS15AP5, ENSG00000226864, TACC2, AC063960.2, MIR3941, ARMS2, FAM24B, AL357127.1, AC068058.1, RPS27P18, EDRF1-DT, DOCK1, INSYN2A, MKI67, ENSG00000283141, C10orf143, FP565171.1, DPYSL4, LRRC27, PWWP2B, AL360181.4, MTG1, AC069287.2,
BET1L, RIC8A, IFITM1, AC136475.9, PTDSS2, CRACR2B, CD151, AP006621.1, POLR2L, TSPAN4, AP006623.1, AP2A2, ENSG00000230980, CD81, LOC105376520, SNORA54, NAP1L4, ENSG00000236710, AC108448.1, OR7E12P, ENSG00000255141, SSU72L3, TRIM68, OR52J3, ENSG00000290651,
HBD, OR51B8P, ENSG00000224295, ENSG00000229534, TRIM6-TRIM34, OR52P1, OR56B2, OR56A5, APBB1, ARFIP2, TIMM10B, ENSG00000283977, LOC644169, AC091564.5, OR6A2, AC107884.2, OR5P1P, CASC23, STK33, RPL27A, SNORA3A, SNORA3B, DENND2B, AKIP1, TMEM41B,
LOC124902827, RPL23AP65, SBF2, ENSG00000254554, RNU6ATAC33P, RNF141, IRAG1-AS1, IRAG1, LINC02752, ENSG00000254957, ENSG00000289976, LINC02547, AC009806.1, TEAD1, AC013549.3, ENSG00000255088, COPB1, PSMA1, ENSG00000256206, LINC02751, ENSG00000289116, LINC02682, AC124301.1, TPH1, ENSG00000255254,
HPS5, GTF2H1, SPTY2D1, TMEM86A, MRGPRX1, ENSG00000255308, NAV2, ENSG00000270607, NAV2-AS3, ENSG00000254906, AC107882.1, FANCF, AC006299.1, LOC100131557, LOC100533706, MIR8087, RNA5SP339, BDNF, LINC02758, AC090791.1, AC110058.1, LINC02546, LOC124902847, EIF4A2P5, ENSG00000277119,
QSER1, DEPDC7, AL049629.1, C11orf91, ENSG00000254708, ENSG00000289526, CD44, CD44-DT, PAMR1, MIR3973, AC009656.1, IFTAP, RAG2, ENSG00000255563, RN7SKP287, AC068205.2, AC010768.2, LINC02716, SLC35C1, PEX16, PHF21A, LOC101928894, ENSG00000289990, MDK, MIR3160-1,
MIR3160-2, ARFGAP2, PACSIN3, ACP2, MADD-AS1, SLC39A13, SLC39A13-AS1, ENSG00000238041, CNOT12, SSRP1, PRG2, SLC43A3, RN7SKP259, RNA5SP341, YPEL4, CLP1, ZDHHC5, BTBD18, OR1S2, OR5BC1P, OR5B15P, LPXN, ZFP91, ENSG00000280010, ENSG00000289621,
ENSG00000254786, FAM111B, ENSG00000289635, PATL1-DT, OR10Y1P, MS4A15, AP000777.1, CCDC86, AP000777.2, VPS37C, SAXO4, ENSG00000279878, FADS1, MIR1908, RAB3IL1, BEST1, RPS2P37, LINC02733, GNG3, AP001160.4, SNORD28, SNORD25, SNORD27, SNORD26, SNORD30,
LOC124900306, ENSG00000256181, SLC22A10, ENSG00000270269, RTN3, MARK2, AP006333.1, FERMT3, FKBP2, LOC114841035, ESRRA, PRDX5, LINC02724, SLC22A11, RASGRP2, MIR192, MIR194-2, MAJIN, SNX15, VPS51, TM7SF2, MRPL49, FAU, SPDYC, NEAT1,
ENSG00000290057, ENSG00000275948, FAUP4, ENSG00000290061, FAM89B, MAP3K11, KAT5, CFL1, FIBP, MRPL11, ZDHHC24, ACTN3, CTSF, SPTBN2, TOP6BL, ENSG00000179038, ALDH3B2, ALDH3B1, CHKA, ENSG00000255236, NDUFA3P2, CPT1A, MRGPRD, TPCN2, ENSG00000287725,
ENSG00000255606, LINC02747, ANO1, AP003555.2, AP000879.1, DHCR7-DT, NADSYN1, DEFB130C, NUMA1, LRTOMT, ENSG00000238048, FCHSD2, ENSG00000289625, PAAF1, DNAJB13, C2CD3, PPME1, AP001085.1, MIR548AL, RPL36AP38, ENSG00000227615, RNF169, RPL31P46, SERPINH1, AP001922.2,
MOGAT2, AP003168.2, WNT11, LRRC32, ENSG00000291249, TSKU, AP003119.3, GDPD4, CLNS1A, INTS4, LINC02728, ENSG00000255014, ENSG00000255063, ENSG00000279900, LINC02951, C1DP5, PCF11, TMEM126B, TMEM126A, CCDC83, AP003059.1, AP003059.2, PRSS23, TMEM135, LOC101929104,
ENSG00000254582, ENSG00000283412, ENSG00000279793, AP000676.5, AP005436.3, ENSG00000279733, CTSC, ENSG00000279603, ENSG00000279045, TRIM77, ENSG00000280385, ENSG00000279304, ENSG00000280379, SLC36A4, ENSG00000279684, ENSG00000279454, TAF1D, BKGD, ENSG00000284057, HPRT1P3, ENSG00000256745, CWC15, KDM4D, SRSF8, ENSG00000270578,
MIR1260B, MIR3920, ANGPTL5, CFAP300, RPS6P17, RNU6-952P, MMP20-AS1, MMP1, MMP12, AP001486.2, MTCO2P15, MTND1P36, MTND2P26, MIR4693, PDGFD, CASP5, GRIA4, RNU4-55P, KBTBD3, ENSG00000254433, LINC02719, AP003173.1, ALKBH8, ENSG00000270969, AP002433.1,
ENSG00000254730, C11orf87, ENSG00000224776, ENSG00000270423, RPS17P15, LOC100132078, MIR34BHG, LAYN, PPP2R1B, ALG9, FDXACB1, ENSG00000258529, TIMM8B, SDHD, ENSG00000255292, IL18, LINC02762, NCAM1, NXPE2, BUD13, BUD13-DT, APOC3, TMPRSS13, MPZL2, ENSG00000280032,
TTC36-AS1, IFT46, TREH, DDX6, AP004609.3, COX7CP3, CENATAC, ENSG00000255121, NLRX1, LOC124900316, ENSG00000254892, THY1, TLCD5, LOC101929227, AP001977.1, RNU6-256P, MIRLET7A2, RNU6-592P, LOC124900305, TMEM225, OR10G6, ESAM-AS1, ROBO4, HEPN1, TMEM218,
RNU2-35P, PUS3, ENSG00000254771, LOC105369558, LINC02725, ENSG00000289398, LOC101929538, ENSG00000288975, FLI1, KCNJ5, KCNJ5-AS1, ARHGAP32, RNU6-874P, ENSG00000240121, ZBTB44, RN7SL778P, ZBTB44-DT, AP002856.3, AP003025.2, ENSG00000224795, LOC100419058, ENSG00000224700, ENSG00000279497, ENSG00000279189, LINC02706,
AP003062.2, CCDC77, B4GALNT3, RNU7-103P, WNK1, RNU4ATAC16P, ERC1, ENSG00000249028, AC005912.2, ENSG00000256969, CCND2, ENSG00000285901, LINC02443, RPL31P10, ENSG00000276718, NCAPD2, MRPL51, LPAR5, MLF2, LRRC23, LPCAT3, CLSTN3, DPPA3, CLEC4C, RPS20P29,
ENSG00000255885, RPS20P28, FOXJ2, NECAP1, ENSG00000279865, ZNF705A, PHC1, AC006581.1, A2M, PZP, ENSG00000214826, CD69, CLEC2B, CLEC12A, CLEC1B, CLEC9A, ENSG00000256803, GABARAPL1, ENSG00000256155, KLRK1-AS1, KLRC3, ENSG00000235930, TAS2R9, TAS2R15P, TAS2R19,
TAS2R46, ENSG00000277705, ENSG00000271215, APOLD1, DDX47, HEBP1, HTR7P1, AC023790.2, AC022276.1, LINC01559, LOC105369668, ENSG00000244573, ENSG00000290040, WBP11, C12orf60, PDE6H, RERG, EPS8, LMO3, AC007529.2, ZKSCAN7P1, RN7SL459P, SLCO1B3, IAPP, PYROXD1,
GYS2, AC008250.1, AC008250.2, ABCC9, CMAS, ENSG00000256482, ENSG00000279173, TUBB4BP1, LMNTD1, AC019209.1, RASSF8, BHLHE41, AC022509.3, ITPR2, FGFR1OP2, BMAL2, ENSG00000290042, ENSG00000257037, MRPS35, ENSG00000256377, AC009511.2, RN7SKP15, AC022079.2, AC022081.1, ENSG00000257599,
IPO8, CAPRIN2, LINC00941, AC010198.1, TSPAN11, ANKRD49P2, ENSG00000256843, BICD1, BICD1-AS1, LOC100420981, PKP2, RPL7AP74, ENSG00000260943, LOC105369736, GXYLT1, YAF2, MIR7851, ENSG00000257376, ENSG00000257164, LINC02402, PUS7L, IRAK4, TWF1, LOC124903092, RN7SL246P,
AC025031.3, SLC38A2-AS1, SLC38A4-AS1, AC008083.4, AC008083.2, LOC124900322, ENSG00000257906, AC004241.3, RPAP3, ENSG00000257433, ENSG00000280054, SLC48A1, AC004466.3, VDR, AC121338.2, SENP1, PFKM, ZNF641, AC090115.1, SNORA2C, MIR1291, CCNT1, RNU6-600P, DDN, ENSG00000277672,
ENSG00000258017, SPATS2, KCNH3, ENSG00000258104, ENSG00000257570, NCKAP5L, AQP5-AS1, RACGAP1, SMARCD1, AC008147.2, AC008147.1, RNU6-1093P, DIP2B, SLC11A2, RNU6-199P, SMAGP, KRT80, KRT7-AS, ENSG00000284883, ENSG00000257830, ENSG00000257844, KRT75, KRT72, KRT73-AS1, AC068888.2,
SOAT2, ESPL1, MYG1, MYG1-AS1, SP1, PCBP2, ENSG00000285692, ENSG00000275589, ENSG00000277994, ENSG00000274817, ENSG00000277129, MIR148B, ENSG00000258086, AC079313.2, OR9K2, OR6C69P, LOC124902940, OR6U2P, TMT1B, CD63, ENSG00000257390, ENSG00000257966, PYM1, AC025162.2, SUOX,
AC034102.8, RPS26, AC034102.3, ERBB3, AC034102.4, RPL41, SMARCC2, AC073896.4, PAN2, SPRYD4, ENSG00000258679, ENSG00000273536, RDH16, TAC3, LRP1-AS, SHMT2, AC137834.2, COXFA4L2, RNU6-879P, LOC124902947, AC025165.5, AVIL, ATP23, MON2-AS1, MIRLET7I,
LINC01465, MIRLET7IHG, AC048341.2, ENSG00000213352, PPM1H, AC078814.1, RXYLT1, AC084357.2, SRGAP1, ENSG00000287618, RNU5A-7P, LOC100420899, ENSG00000288665, LOC124903098, AC078962.1, AC078962.3, ENSG00000280181, LINC02389, AC026124.1, LINC02454, ENSG00000225422, HELB, AC073530.1, DYRK2, LINC01479,
ENSG00000256835, IFNG-AS1, IL22, AC008033.3, PSMC6P2, NUP107, LOC100507250, ENSG00000289595, ENSG00000257818, AC020656.1, YEATS4, RAB3IP, AC092881.2, RNU4-65P, PTPRB, AC123905.1, ZFC3H1, FAABTP, AC089984.1, TPH2, AC090109.1, TRHDE, ENSG00000257287, ENSG00000257723, LINC02882,
GLIPR1L2, ENSG00000257497, PHLDA1, ENSG00000257839, LNCOG, ZDHHC17, LINC02464, NAV3, LINC02424, AC130415.1, AC027288.1, ENSG00000258044, ENSG00000258215, LIN7A, MIR4699, PPFIA2, AC089998.2, SLC6A15, ENSG00000258073, LOC101059974, RLIG1, TMTC3, CEP290, AC024941.1, LOC100287355,
DUSP6, GALNT4, ENSG00000270344, ENSG00000279939, ATP2B1, ATP2B1-AS1, AC009522.1, ENSG00000257725, ENSG00000288102, LUM, DCN, ENSG00000258148, AC090016.1, ENSG00000258224, LINC02391, CLLU1, ENSG00000266923, MTCH2P2, AC138123.1, ENSG00000186076, CRADD, MIR5700, NDUFA12, ENSG00000289476, ENSG00000289510,
AC084879.2, METAP2, AMDHD1, CCDC38, HAL, ENSG00000257878, CDK17, CFAP54, AC007656.2, AC007656.4, LINC02453, AC069437.1, ANKS1B, RPS4XP1, ENSG00000280088, RN7SL176P, ENSG00000257489, GOLGA2P5, AC138360.1, SLC5A8, ENSG00000257514, AC010205.1, RNY1P16, RNU6-101P, DRAM1-AS1,
WASHC3, PMCH, ENSG00000281344, ENSG00000283052, AC025265.2, TDG, UQCC6, ENSG00000288744, NOPCHAP1, AC078874.1, ENSG00000257773, RFX4, AC079385.2, AC079385.3, RIC8B, ENSG00000257545, ENSG00000257119, AC078929.1, RPL17P38, ENSG00000257951, ENSG00000257221, AC007637.1, ACACB, MYO1H, UBE3B,
GIT2, ENSG00000290863, VPS29, ENSG00000279925, PHETA1, ENSG00000258373, ENSG00000257624, TMEM116, AC073575.2, RPL7AP60, DDX54, RITA1, HAUS8P1, LOC124903026, AC009804.2, LOC124900323, ENSG00000257683, AC079384.2, AC079384.1, MAP1LC3B2, WSB2, TAOK3, ENSG00000256311, BICDL1, RPLP0,
PXN-AS1, RPS20P31, AC003982.1, RNF10, LOC128071547, AC069234.5, OASL, AC069209.1, AC069209.2, ANAPC5, LOC124903037, RHOF, LINC02985, HCAR1, HIP1R, AC027290.1, ENSG00000280138, ENSG00000280381, SNRNP35, AC068790.7, AC068790.3, ENSG00000178882, LOC105370047, NCOR2, ENSG00000279087,
UBC, TOMM6P1, AC079949.3, ENSG00000256292, ENSG00000256971, AC130404.1, AC117373.2, ENSG00000279343, SFSWAP, PUS1, ENSG00000279704, RNA5SP379, ENSG00000255703, ENSG00000255807, ZNF268, GTF2IP3, GJB6, IFT88, LOC105370103, IL17D, LATS2, SAP18, MIPEPP3, LOC101928764, ZDHHC20,
ENSG00000231650, LINC00362, ENSG00000235205, RPLP1P13, ENSG00000227893, MTCO3P2, MIPEP, PCOTH, SPATA13, ENSG00000273167, ENSG00000277040, ENSG00000233545, ENSG00000205822, PARP4, ATP8A2, RNU6-78P, ENSG00000227882, RASL11A, MTIF3, LINC00543, CDX2, AL354674.1, ENSG00000279499, ENSG00000215049, UBE2L5,
AL353648.1, ENSG00000236094, FRY, N4BP2L2, PDS5B, STARD13-AS, AL627232.1, RFC3, AL161891.1, LINC02343, NBEA, AL390071.1, RNU6-71P, RN7SKP1, LINC00547, ENSG00000279025, PRDX3P3, STOML3, RNY4P14, ENSG00000230710, RNY3P9, RLIMP1, SUGT1P3, MIR3168, OR7E36P,
ENSG00000215480, RNU6-74P, FAM216B, ENSG00000271216, ENSG00000238189, CCDC122, LACC1, NRAD1, ENSG00000280357, TSC22D1, ENSG00000225727, GTF2F2, AL138963.4, AL138963.1, ENSG00000170919, ENSG00000214455, LCP1, RUBCNL, RNU2-6P, AL158196.1, ITM2B, RB1, RB1-DT, ENSG00000223724, ENSG00000231665,
CDADC1, ENSG00000288743, RNY4P9, ENSG00000276089, GUCY1B2, SERPINE3, INTS6, RPS4XP16, MIR4703, CCDC70, ENSG00000279677, UTP14C, NEK5, NEK3, ENSG00000285323, MRPS31P5, CKAP2, CKAP2-DT, PCDH8, AL450423.2, LINC00558, LINC00458, LOC124903233, ENSG00000288765, RNU7-88P,
DIAPH3, DIAPH3-AS1, ENSG00000223815, TDRD3, AL160254.1, KLF5, ENSG00000279754, LOC100288208, ENSG00000226240, SSR1P2, AL139230.1, UCHL3, ENSG00000261553, LMO7, ENSG00000223458, ENSG00000224933, LOC127898562, LOC124903185, SLAIN1, MIR3665, OBI1, AL136442.1, AL158064.1, DPPA3P3, RNU6-67P,
ENSG00000233349, AL356413.1, LINC00559, ENSG00000235879, LINC00410, MIR92A1, MIR20A, MIR18A, MIR19A, MIR19B1, MIR17, GPC5-AS1, ENSG00000289878, LINC00557, CLDN10, AL353581.1, MBNL2, AL359502.1, RN7SKP8, STK24, ENSG00000224418, DOCK9, CFL1P8, ENSG00000287330, GGACT,
TMTC4, LRTM3, ENSG00000286312, BIVM, POGLUT2, BIVM-ERCC5, ERCC5, RPL7P45, AL138701.2, RPL35P9, TNFSF13B, ENSG00000229938, AL355810.1, RN7SL783P, ENSG00000279965, MIR8073, RAB20, NAXD, ANKRD10, ENSG00000233644, ENSG00000227352, ARHGEF7, LINC00454, LINC00452, AL160396.1,
AL355075.2, PIP4P1, PNP, RNASE4, EGILA, ENSG00000258810, RNASE1, RN7SL189P, METTL17, LOC101929718, TMEM253, LINC00641, HNRNPC, CHD8, TRAV7, TRAV12-1, TRAV13-2, TRAV14DV4, TRAV9-2, TRAV17, TRAV32, TRDJ4, TRAJ57, TRAJ24, TRAJ23,
TRAJ4, TRAJ3, TRAJ1, DAD1, ABHD4, AC243965.2, OXA1L, OXA1L-DT, SLC7A7, REM2, ENSG00000237054, ENSG00000280129, PSMB5, SLC7A8, HOMEZ, ENSG00000270433, BCL2L2, PABPN1, ZFHX2, AL135999.3, DHRS2, DHRS4, DHRS4-AS1, PSME1, AL136295.7,
TSSK4, MDP1, ENSG00000260669, LOC124903413, CBLN3, ENSG00000287481, LINC03199, RNU11-5P, AL356756.1, AL133372.2, G2E3, HECTD1, ENSG00000283016, AL355112.1, ENSG00000258474, AL352984.1, ENSG00000258897, BAZ1A, ENSG00000258493, ENSG00000279434, PSMA6, LOC124900348, LINC00609, AL162511.1, ENSG00000258690,
AL079304.1, SLC25A21, SLC25A21-AS1, ENSG00000289903, FOXA1, TTC6, AL392023.1, SSTR1, LINC00639, MIA2, LOC105370460, ENSG00000258636, ENSG00000289436, LRFN5, AL442163.1, ENSG00000258487, FSCB, LOC105370473, PRPF39, PRPF39-DT, ENSG00000258608, RPL32P29, ENSG00000258462, KLHDC1, ARF6,
RN7SKP193, DMAC2L, MAP4K5, ATL1, SAV1, ENSG00000289866, NIN, AL133485.3, ENSG00000258711, ENSG00000258537, RNU6-301P, ENSG00000258535, ERO1A, AL139317.3, AL365295.1, AL365295.2, MIR5580, CNIH1, AL359792.1, GMFB, SAMD4A, DLGAP5, RPL34P28, LINC00520, LOC101927690,
ENSG00000258592, RN7SL598P, LINC00216, TIMM9, KIAA0586, JKAMP, ENSG00000258563, ENSG00000258777, ENSG00000186369, ENSG00000270852, RPL31P5, SGPP1, SYNE2, AL122035.2, AL139022.2, ENSG00000214759, RPL21P7, MIR4708, EIF1AXP2, AL391261.2, ENSG00000289208, PALS1, EIF2S1, PLEK2, TMEM229B,
ARG2, RDH11, RAD51B, AL121820.2, ENSG00000258623, RPL12P7, ENSG00000258531, ENSG00000258957, SLC39A9, RPL24P3, SUSD6, SRSF5, ENSG00000259033, ADAM21, SYNJ2BP, SYNJ2BP-COX16, AC004817.3, ENSG00000269945, AC005993.1, ZFYVE1, PSEN1, AC005280.2, ENSG00000285006, RIOX1, AC006146.1,
MIDEAS, MIDEAS-AS1, ENTPD5, AC005519.1, ENSG00000258769, NPC2, ENSG00000222604, FCF1, AREL1, AL049780.1, ZC2HC1C, NEK9, RNU4ATAC14P, ENSG00000242951, TTLL5, AF107885.2, IFT43, ESRRB, ENSG00000258402, SPTLC2, NRXN3, ENSG00000284959, RNU6-976P, ENSG00000259096, ENSG00000258826,
ENSG00000258538, KCNK10, ZC3H14, AL121768.1, ENSG00000258544, NRDE2, AL135818.2, ENSG00000258774, TRIP11, RIN3, UBR7, GON7, OTUB2, DDX24, IFI27L1, AL049839.3, SERPINA3, DICER1, DICER1-AS1, CLMN, LINC02292, SYNE3, SNHG10, SCARNA13, TCL1B,
ENSG00000257275, ENSG00000259059, AL049833.2, LINC02325, RN7SL714P, ENSG00000235785, EML1, DEGS2, YY1, MEG3, SNORD113-2, SNORD114-31, LOC124903422, DIO3OS, ENSG00000259161, ANKRD9, ENSG00000289207, EXOC3L4, TNFAIP2, ENSG00000259717, ENSG00000259374, ENSG00000270591, INF2, IGHV4-80, AC023310.4,
ENSG00000279628, HERC2P2, NIPA1, CYFIP1, MIR4715, OCA2, AC102941.1, WHAMMP4, ENSG00000285035, MTMR10, SCG5, AC123768.5, LOC105370759, CHRM5, ENSG00000259505, AVEN, KATNBL1, SLC12A6, TUBAP11, ZNF770, AC114546.2, ANP32AP1, HNRNPA1P45, ENSG00000270500, AC013640.1,
CDIN1, ENSG00000259269, ENSG00000276107, EIF2AK4, INAFM2, PHGR1, KNSTRN, BAHD1, CCDC32, KNL1, GCHFR, ENSG00000259405, AC020661.4, OIP5, NUSAP1, NDUFAF1, ENSG00000270702, MIR4310, SPTBN5, PLA2G4E, VPS39, TMEM87A, GANC, ENSG00000258461, RNU6-188P,
HAUS2, LRRC57, ENSG00000285942, AC090510.3, PDIA3, CATSPER2P1, SERINC4, HYPK, WDR76, CTDSPL2, HNRNPMP1, ENSG00000259304, SLC28A2-AS1, AC051619.11, ENSG00000235390, AC025580.3, ENSG00000259354, ENSG00000179362, AC068722.2, AC091074.2, ENSG00000259602, RN7SL577P, COPS2, ENSG00000259467, RN7SL307P,
DTWD1, FAM227B, SLC27A2, RNA5SP395, ENSG00000279665, RPL32P30, ENSG00000273674, TIPE3, AC066613.1, TMOD3, MAPK6, LEO1, RPS13P8, ENSG00000259709, ARPP19, ENSG00000280362, AC011912.1, RSL24D1, PRTG, NEDD4, ENSG00000261333, TEX9, AC090518.1, TCF12-DT, TCF12,
MTND5P32, LIPC, LIPC-AS1, ENSG00000278513, CCNB2, AC092756.1, FAM81A, AC009654.1, ICE2, RORA-AS1, AC107241.1, MIR190A, ENSG00000259370, TPM1, ENSG00000259498, RAB8B, AC007950.1, MIR422A, DAPK2, AC100830.2, AC103691.1, UBAP1L, DPP8, SLC24A1, ENSG00000283249,
DIS3L, DIS3L-AS1, AC116913.1, SNAPC5, ZWILCH, RPL4, ENSG00000242634, IQCH-AS1, MAP2K5-DT, RNU6-1, SKOR1-AS1, PIAS1, ENSG00000260657, LOC105370873, MIR4312, NOX5, KIF23-AS1, ENSG00000259191, SALRNA3, LRRC49, AC064799.2, SENP8, CD276, PPIAP46, AC090826.2,
AC012435.3, ULK3, SCAMP2, MPI, FAM219B, COX5A, PRMT2IP, ENSG00000260104, ENSG00000260274, SIN3A, ENSG00000259931, CIMAP1C, LOC101929408, ENSG00000287503, RN7SL278P, SNORA63, DNAJA4, PSMA4, CHRNA5, CHRNB4, RPL21P116, ENSG00000279235, ENSG00000289561, FAH, ABHD17C,
STARD5, LOC105370921, AC103858.2, ENSG00000284709, EFL1, CPEB1, ENSG00000259315, ENSG00000279758, HOMER2, ENSG00000260608, TM6SF1, AC024270.5, ENSG00000176700, AC012291.2, LOC124900361, RNU7-79P, ENSG00000259544, KLHL25, MRPS11, MRPL46, ENSG00000279945, DET1, ENSG00000173867, AEN, MFGE8,
ENSG00000261549, POLG, POLG-DT, MIR9-3HG, LINC00928, TICRR, KIF7, WDR93, PEX11A, AC079075.1, MESP2, ANPEP, ENSG00000259273, ZNF710, GDPGP1, CIB1, ENSG00000284626, NGRN, ENSG00000275674, AC021422.1, RN7SL363P, MAN2A2, RCCD1, PRC1, AC091544.2,
AC091544.7, ENSG00000258741, AC106028.2, AC106028.4, ENSG00000289200, ENSG00000289017, ENSG00000258971, MCTP2, ENSG00000289464, ENSG00000258773, AC012409.4, SCDAL, ENSG00000259275, AC087477.5, RPL31P55, LOC105371006, LINC02251, AC118658.1, AC015660.2, MEF2A, ENSG00000279970, TARS3, ENSG00000290010, CAPN15, ENSG00000277142,
STUB1, STUB1-DT, ENSG00000279441, CIAO3, AL133297.1, LOC105371046, ENSG00000261732, NPW, TRAF7, SNHG19, PRSS33, SNORA3C, ZG16B, AC004233.1, AC004233.2, ENSG00000289281, AJ003147.1, LINC00921, ENSG00000290183, ZSCAN32, SLX4, ENSG00000262471, LOC105371062, PAM16, ENSG00000275515,
PPL, RBFOX1, ENSG00000289107, USP7, AC087190.2, GRIN2A, TVP23A, TNP2, SNX29, NPIPB2, ENSG00000260488, AC007601.2, AC109597.2, ENSG00000241932, AC009134.1, MIR193BHG, RRN3, ENSG00000260735, AC130651.1, AC009152.3, AC091489.1, RPS15A, AC130456.1, AC130456.4, ENSG00000279747,
GDE1, VPS35L, IQCK, ACSM1, THUMPD1, ACSM3, LYRM1, DCUN1D3, ERI2, CRYM, AC005632.3, VWA3A, LOC105371129, POLR3E, ENSG00000286808, ENSG00000277041, ENSG00000280400, ENSG00000260247, AC008870.1, ENSG00000289171, ARHGAP17, ENSG00000271105, ENSG00000261557, ENSG00000261045, KATNIP,
GTF3C1, SBK1, LOC124903670, CLN3, ENSG00000261832, NPIPB8, ENSG00000284649, ENSG00000289181, MVP, ENSG00000238045, KCTD13, ENSG00000247735, AC012645.2, AC106782.5, SEPTIN1, SRCAP, SRCAP-AS1, BCL7C, TGFB1I1, RBM22P12, ENSG00000260472, ORC6, HDIP1, ENSG00000261725, PHKB,
ITFG1, EIF4BP5, ENSG00000260450, ENSG00000240793, ENSG00000260033, LOC100130602, NKD1, SALL1, LOC105371256, AC009039.1, AC026462.2, MTCH2P4, MPHOSPH10P1, ENSG00000261804, RBL2, ENSG00000280392, AC007491.1, ENSG00000285775, ENSG00000279030, MT1A, NUP93, NUP93-DT, SLC12A3, AC012181.1, AC012181.2,
NLRC5, ENSG00000260148, CX3CL1, KIFC3, LOC388282, SPMIP8, CFAP20, ENSG00000260927, RNU6-269P, SETD6, ENSG00000289004, ENSG00000245768, RN7SL143P, AC009110.1, ENSG00000260068, ENSG00000260851, TK2, CKLF, CKLF-CMTM1, ENSG00000289353, ENSG00000280416, CES4A, TRADD, FBXL8, LRRC36,
GFOD2, CENPT, THAP11, LCAT, NFATC3, SMPD3, AC099521.3, ZFP90, TANGO6, RNU7-42P, AC026474.1, LOC100420066, AC012321.1, AARS1, AC012184.4, FCSK, ENSG00000221514, SNORD111, HYDIN, PHLPP2, SNORD71, AP1G1, ATXN1L, IST1, DHODH,
AC009075.1, ENSG00000260664, RNU7-71P, ENSG00000279757, PSMD7, PSMD7-DT, AC099508.1, RPS4Y1P1, AC009054.2, AC009163.4, AC009163.1, KARS1, ENSG00000166848, ENSG00000287194, DUXB, MON1B, NUDT7, LINC01229, MAFTRR, LINC01227, ARLNC1, ENSG00000260213, AC092718.5, ENSG00000261235, CEDORA,
MBTPS1, ENSG00000260018, ATP2C2-AS1, ENSG00000261471, AC018695.9, C16orf95, C16orf95-DT, AC105429.1, SLC7A5-AS1, ENSG00000260443, BANP, AC134312.6, ENSG00000224888, CDT1, ANKRD11, ANKRD11-AS2, RNU6-430P, ENSG00000200084, CENPBD1P, AFG3L1P, DBNDD1, ENSG00000262708, VPS53, TLCD3A, GEMIN4,
LOC101927727, CRK, RTN4RL1-AS1, LOC101927839, PAFAH1B1, OR1R1, OR3A2, ASPA, P2RX1, ANKFY1, UBE2G1, PELP1, PELP1-DT, MED11, AC091153.4, TM4SF5, GLTPD2, ENSG00000230201, CAMTA2, AC004771.3, ENSG00000262678, AC004148.1, DHX33, ENSG00000262099, RNA5SP435,
MED31, SLC16A13, SLC16A11, RPL7AP64, MIR324, ZBTB4, ENSG00000181222, TNFSF12, TNFSF12-TNFSF13, EIF4A1, ENSG00000264772, KDM6B, ENSG00000279174, AC129492.2, ENSG00000275011, ALOX12B, MIR4314, ALOXE3, MIR4521, ENSG00000289984, RNF222, USP43, AC118755.2, MYOCD, ARHGAP44,
ARHGAP44-AS1, AC005304.1, COX10, COX10-DT, AC013248.1, RPL23AP76, CDRT8, AC005703.2, AC005324.5, AC002553.1, NCOR1, LINC03227, COPS3, ENSG00000230865, ALKBH5, AC087164.1, LLGL1, SHMT1, EVPLL, EPN2-AS1, AC004448.5, RPL17P43, ENSG00000266079, AC115989.1, ALDH3A1,
AKAP10, SPECC1-DT, RNU6-258P, AC004702.1, LINC02693, ENSG00000266673, ITM2BP1, ENSG00000265060, LOC105371712, PPY2P, AC061975.1, ENSG00000264029, AC002094.2, SEBOX, SLC46A1, SPAG5, ENSG00000227543, BLTP2, PROCA1, RAB34, RPL31P58, ENSG00000263709, RNU6-1034P, ENSG00000263370, AC104564.5,
SSH2, AC023389.1, RPL9P30, LOC124904117, AC104984.1, SNORD63, CPD, ATAD5, RPS17P3, NF1, MIR4733HG, MIR4724, LRRC37B, ENSG00000264300, ENSG00000277511, ENSG00000263749, AC005899.7, AC005899.1, PSMD11, AC005899.8, ENSG00000264458, SPACA3, TLK2P1, CCL2, AC060766.4,
TAF5LP1, SLFN14, RASL10B, TAF15, ENSG00000275688, CCL15, RPL18AP12, ACACA, ENSG00000289110, MIR378J, HNF1B, ENSG00000244086, MIR6779, ENSG00000265428, ENSG00000266048, LRRC37A11P, MED1, ERBB2, PGAP3, GSDMB, ORMDL3, LRRC3C, AC090844.2, GSDMA, MIR6884,
CASC3, RAPGEFL1, RARA, IGFBP4, ENSG00000279806, SMARCE1, KRT222, ENSG00000264058, KRT223P, KRT27, ENSG00000264488, KRT10, AC004231.3, KRTAP2-3, KRTAP2-4, KRTAP4-12, KRTAP4-6, ENSG00000248807, KRTAP9-4, AC019349.1, KRT13, KRT15, KRT19, KRT42P, JUP
